Organism: Aspergillus nidulans FGSC A4
Source: Gene Ontology annotations
Aspect: molecular function
Evidence codes: IEA electronic annotation

Genes annotated directly (1):
- ANIA_08211 (putative PHD transcription factor (Rum1)): enables, IEA

Further genes annotated to more specific terms (4):
ANIA_05025, aof2, ANIA_01060, jhd1

GO term: histone H3 demethylase activity
Catalysis of the removal of a methyl group from a modified lysine residue of the histone H3 protein. This is a dioxygenase reaction that is dependent on Fe(II) and 2-oxoglutarate.
Identifier: GO:0141052
Parent terms: is a histone demethylase activity
Child terms with annotated genes: histone H3K4 demethylase activity (3); histone H3K9 demethylase activity (2); histone H3K36 demethylase activity (2)
